Gene set: Resting Tremor
Species: Homo sapiens
Database: Enrichr library DisGeNET
Set type: genes associated with a disease
Resource: https://www.disgenet.org

Genes (21):
SNCAIP HTR1A SYNJ1 POLG CYP2D6 ADRB2 ATP6AP2 ACHE SCN8A DNAJC6 SNCA VPS13C GBA1 ADORA2A TRH NR4A2 CHRM4 FMR1 PARK7 PINK1 ATP7A
